PMC6862444 F2
Homo sapiens, Enrichr library PFOCR Pathways 2023

Study: PMC6862444
Set type: genes read from a pathway figure of a published paper
Resource: https://pfocr.wikipathways.org/

Genes (10):
MYD88, VGF, IFNGR1, MTOR, IFNGR2, IRF1, TRAF6, STAT1, EGFR, PTEN
